Gene list: 5'-3' DNA helicase activity (GO:0043139)
Species: Caenorhabditis elegans
Database: WormEnrichr library GO Molecular Function GeneRIF Predicted zscore
Set type: genes predicted for the term from their co-expression with genes already linked to it

Genes (200):
aap-1, ani-1, apc-1, apc-17, apr-1, aptf-3, ari-1.4, aspm-1, athp-1, athp-2, bath-19, bltp-2, brf-1, btf-1, C08F8.3, C13G5.2, C17G10.1, C27F2.7, C28A5.1, C30G12.6, C49F5.6, C50B6.3, C50F2.2, cbd-1, chs-1,
citk-2, cku-70, clk-2, coh-3, coh-4, crml-1, cye-1, czw-1, D1044.6, ddx-19, dna-2, dom-3, dpf-3, drp-1, drsh-1, dsb-2, dsh-2, duo-1, duo-3, dut-1, ect-2, ego-1, eri-1, F25G6.9, F26G1.1,
F31F6.2, F33E11.3, F40F8.11, F54E12.2, F56C9.6, F56D2.2, gla-3, gld-3, gldr-2, glh-3, glp-1, gon-4, gsox-1, H31G24.3, hcf-1, hcp-1, hcp-4, herd-1, heri-1, him-1, him-17, hira-1, hpo-40, hrde-1, hrpk-2,
hsr-9, htp-3, icp-1, ifet-1, ima-1, ima-2, imb-2, imb-3, immt-2, ints-2, ints-7, isw-1, K02F6.7, K05C4.4, K11H3.4, K12D12.5, klc-1, klp-19, lem-3, lex-1, lotr-1, M116.5, mcm-10, mcm-2, mcm-3,
mcm-3AP, mcm-4, mcm-6, mcm-7, mel-28, memi-1, memi-2, met-2, mip-1, mip-2, mre-11, msh-2, msh-6, mut-7, nasp-2, nefr-1, nemp-1, nmy-2, nos-1, npp-10, npp-14, npp-15, npp-21, npp-3, npp-6,
ntl-2.2, orc-1, parp-1, pash-1, pgap-1, pid-5, plk-1, pold-1, pole-1, polq-1, puf-8, R10H10.7, R119.1, R11D1.1, rad-50, rcor-1, rev-3, rga-3, rif-1.1, rme-2, rmh-1, rnr-1, rod-1, rrf-3, rtel-1,
sas-1, scc-1, sep-1, set-24, sin-3, smc-4, smc-5, smc-6, smgl-2, snpc-4, spd-2, spd-5, spt-16, srgp-1, such-1, sumv-1, sun-1, syp-6, T05F1.2, T07C4.3, T16G12.6, T19B4.5, T23H2.3, T24D1.2, T26A5.2,
tbc-2, tbcd-1, tftc-3, tim-1, tpp-2, ubq-1, ubr-5, ufd-3, ulp-1, usp28, W09D6.1, wago-1, wdr-5.3, wee-1.3, Y105E8A.21, Y110A7A.9, Y119C1A.1, Y24F12A.1, Y43E12A.3, Y48B6A.10, Y69A2AR.1, ythc-2, zim-3, ztf-20, zyg-9
